# ZNF660 (zinc finger protein 660)

Organism: Homo sapiens
Source: ChEA3 tissue library, prostate
Content: genes co-expressed with the factor in samples of this tissue

Co-expressed genes (300):
DRC8, ADH4, NIBAN3, ASPA, KIR3DX1, TMC2, RP11-455G16.1, SLFN12L, FOXL2NB, PDE6A, OLA1P3, PRDM5, CCDC30, CTC-281F24.3, KLHL6, SCRG1, ZDHHC15, ITK, ARL10, ZNF793, GABPB2, ANKLE1, CRYBB2P1, SHC4, EFCAB6,
SLC14A2, KLF8, ABCA9, SLC7A14, ZNF333, PTCHD1, FBXL2, ICA1L, GPR155, PRDM7, GALR1, SANBR, NTRK3, ZNF713, LINC02898, AGO3, TEX9, C2orf81, CTCFL, C5AR2, ARHGAP15, TPH2, TCF23, ABRAXAS1, PPP5D1P,
RP5-1000K24.2, TRMT9B, SPATA6L, RP11-307A17.2, KCNV1, HTRA4, ZNF670-ZNF695, ACOT11, IL12RB1, C4BPB, TYW5, NXNL2, CACNG8, AP4S1, MBD5, ZNF382, POU5F2, ACKR2, ODF2L, PCDHA4, ZC3H12D, AKR1B15, ZNF506, TRIM73, MYO15A,
ZFP14, AL023806.1, RGR, GPLD1, SPATA17, MACROD2, MTO1, CYB5R5, RABGAP1L, ZNF347, ZNF891, MAGI2, WTIP, KLRD1, KIF6, GTF2IRD2, SPEF2, ALPK1, SLC27A5, RP11-646I6.3, SSTR2, CTD-2554C21.2, ZNF611, ZNF667, CCDC122,
CAPS2, WHAMMP3, PLEKHA5, SLC35E3, RP11-111M22.2, SLC1A6, ZNF26, TCAF2, CFAP221, WHAMMP2, ZBTB8B, GLIPR1L2, LRRC74B, FAM47E, HYKK, TOGARAM2, GADL1, CACNA1A, HERC2P8, CCDC66, TMEM106A, AC156455.2, HELB, HERC2P5, KCNE4,
MLANA, FAM221A, ZNF445, ZNF519, MCF2L2, ZNF200, TAC4, ABCA6, FGF13, KCNJ5, OR7D2, RAD51D, GSG1, ZNF37BP, TVP23A, ZNF527, NPAP1, AMN1, ANKRD44, CCDC125, SLC60A2, XKR4, C12orf76, IGFL4, RP11-9J18.1,
ERVW-1, RPS6KA5, SAG, FAM227A, ALG11, CA5A, TRIM72, HINFP, PPP2R2B, TTC34, PLA2G4C, EPPIN, STK33, MEFV, MS4A2, AC008072.1, ZNF233, CCR4, CCDC148, ZNF774, GPALPP1, CACNB4, C3orf62, KLHL33, TSPAN10,
RNF125, TMEM236, REV3L, CD84, KYNU, ANKS4B, B4GALNT2, GPR82, ACSM2B, RBMS3, HCAR1, ZNF562, GPR137C, ZNF493, INO80C, ATXN3, ZNF665, CYB5R4, RP11-551L14.4, TTC7B, REL, BBIP1, ACSM2A, CORIN, ZFP42,
LRRC57, MDM4, CFAP97D1, YAF2, RP11-74M13.4, ZC3H11D, ZNF850, CHST12, USHBP1, AKAP19, KIAA2012, HIF3A, ACBD7, RFTN2, ZNF66, ABCB5, GIPR, ZNF470, EYS, GYG2P1, HLA-DQA1, PBX1, RP11-484L7.2, MYLK3, CSMD3,
CD226, ZNF439, SHPRH, ZNF234, RP11-10O17.1, LHFPL5, ZNF383, TMEM266, LRMDA, AC073333.1, RP11-153M7.3, CLN5, DMAC2L, DCDC1, ZNF483, CARF, ABCC9, IKZF3, DELEC1, BAZ2B, ORC4, PGBD2, C4orf36, THAP6, CHRNA7,
MYORG, EFHC1, AC073065.3, INTU, FAM241A, CFLAR, ADGRE2, TMEM116, CSF2RA, ZNF674, POC1B, C8orf34, AC000367.1, PCDHB1, ARL17B, ATCAY, ZNF619, HTN1, PXYLP1, HTN3, PDZD7, CHP2, CEP112, ZNF225, TBCK,
SMAD2, BEST3, TCEANC2, ZNF557, CCL28, SHE, RYR3, CARD8, APOL4, LRCH3, AP3B2, HLA-L, ADCY2, PARP15, ATP10B, SPN, CATSPER2, SCN3B, FRA10AC1, CPN2, AC009060.1, CTD-2311M21.2, KATNAL2, ZNF283, ASB3
